ZNF304 (zinc finger protein 304)
Homo sapiens, ChEA3 tissue library, retina

Content: genes co-expressed with the factor in samples of this tissue

Co-expressed genes (300):
ZNF211, ZNF134, ZNF627, ZNF222, ZNF671, ZNF763, SS18L1, DLG3, ZNF175, ZNF615, AMZ2P1, ZNF606, ZBTB33, EPX, RRAGB, ZNF416, ARMCX5, RTL5, ZNF227, CASC3, EIF3L, ZSWIM3, ZNF565, SPIN3, ZNF404,
PJA1, ZNF776, BEX4, RAB28P5, GPRASP2, ZNF329, ZIK1, RSPH14, ST13, ZNF180, ZNF181, ZNF582, ZNF337, GID8, ZNF550, PATZ1, MTMR3, ZNF350, POLDIP3, GPRASP3, ARMCX1, ARMCX3, H1-0, KIZ, RP5-981L23.2,
FMR1, USP51, ZNF737, ZNF841, MORF4L1, SUGP2, TTC3, ZNF112, ZCCHC3, ZNF302, USP27X, RBMX, HTATSF1, FOXO4, ZFP90, ZNF146, CFDP1, ZNF461, TMLHE, GSPT2, ELMO2, ZNF274, PHKA2, PGRMC1, DCAF7,
ZNF614, RTL6, ZNF133, VN1R108P, ZNF417, ZNF260, PABPC5, TMEM185A, AC006116.22, ZNF230, SNN, C21orf91, WDR82, ZNF711, ADNP, PAFAH1B1, ZNF420, AC006449.1, AC006449.2, ZNF132, RAB39B, NCOA5, CERK, PIP4K2B, ZFP1,
KAT14, GPR173, CTD-3018O17.5, IFT27, RPS11, ZNF24, ZNF607, TAF9B, CRNKL1, ZNF45, MAGEH1, ZNF160, EIF1B, AC084219.2, GPCPD1, TRO, TCEAL7, MAGOH2P, PARP16, CTPS2, CRKL, HDAC6, YPEL1, AC006116.27, ULK2,
DHX40, IFT52, ZNF586, LRCH2, ZNF551, ZMAT1, RANP4, EWSR1, VBP1, RFPL3S, SRRD, ELP2, TSPYL4, PTPRA, CTD-2207O23.12, ATXN10, RP11-255H23.2, FAM219B, GEMIN8, NINL, RABEP1, MAP2K4, COIL, IST1, TBC1D26,
SLC39A6, HSDL1, WASH4P, PAK5, NUDT11, MSL1, SEPTIN3, ANP32A, TMEM121B, CBFA2T2, MMUT, AMER1, MTSS1, RP4-669P10.19, RNMT, CIRBP, RAE1, SEZ6L, SIAH1, RBM39, DDX17, TMEM254, CES5AP1, ZNF32, ZNF324,
BLCAP, RBBP9, OFD1, SRSF6, ZNF253, MMD, MKRN1, ZNF232, HMGN1, GZF1, TAF7, ZNF136, YJEFN3, NPIPA7, PAXBP1, ZCCHC18, ZNF577, PCYT1B, LAMTOR3, SHLD1, EOLA1, DGCR6, TEX14BP, MAGEE1, PI4KAP2,
TCP10L, KDM6A, NIPSNAP1, ERVK3-1, CSRNP2, ZNF610, HSBP1, GABPA, PJA2, ZNF137P, SRSF5, DPY19L3, PRPSAP2, ZNF558, PLP1, ZNF491, RPL22, PNMA8A, CHKB, ZNF473, HDHD2, TMEM35A, ZNF845, ZNF616, ZNF443,
ZIC3, RNFT1, POLR3F, PLCG1, MKS1, FAM238A, HMG20A, PCMTD2, MT-CO3, MAGED2, SMIM17, SON, ZNF534, OCIAD1, MTMR4, TM6SF2, ZNF664, PAN2, WSB1, HPS4, MIS12, SLC25A14, RBM12, STX16-NPEPL1, ZMYM3,
RP11-266L9.6, SMG8, CENPVL1, RP11-141O19.1, SMARCE1, ZNF223, C19orf12, SMIM10L2A, TSPYL3, PRUNE1, NPIPP1, ZNF266, MAGEE2, EIF4A2, ELP1, SLC25A17, AC074141.1, NAP1L3, COPG2, ACTR10, ZFP3, OLIG2, ZNF781, TTLL1, ZCCHC12,
FUNDC2, DGCR8, PCDH19, VEZF1, INSM1, KLF13, ZNF821, KCTD15, PHC1, ZNF449, NALF2, CLDND1, ZNF816, ACAD8, CH17-258A22.4, RP11-54D18.2, SCML2P2, BRWD3, DNALI1, ARK2C, LTN1, AF011889.5, NKRF, DYNLL2, FBXO7
